Organism: Homo sapiens
Source: miEAA, NPInter precursor

microRNAs (2):
hsa-mir-222, hsa-mir-421

microRNA set: PTDSS2
